Gene list: chondrodystrophy
Species: Mus musculus (genes given as human orthologs)
Database: Harmonizome dataset MPO Gene-Phenotype Associations
Description: A bone development disease that results_in defective development of cartilage or bone. (Experimental Factor Ontology, EFO_0005571)
Link: http://www.informatics.jax.org/searches/Phat.cgi?id=MP:0002657
Set type: phenotype
Association: gene-phenotype associations from phenotyping studies of knockout mice
Measurement: association by various assays depending on phenotype

Genes (15):
ATF2, CCN2, CHSY1, COL27A1, COL2A1, CREB3L2, HHAT, HSPG2, IHH, MSX2, NPR2, PAPSS2, PKD1, PTHLH, SLC35D1
